# gout

Organism: Homo sapiens
Source: DISEASES (Jensen lab), experiments channel; confidence from 1 to 5

An arthritis that has material basis in uric acid crystal deposits located in joint.

Genes annotated directly: confidence 1, TIGA (107):
ACSM1 ACSM2A ACSM2B ACSM3 ADIRF AP5B1 ATG2A B3GNT4 B4GAT1 BCL7A BRAP BRMS1 CD160 CD248 CDC42BPG CFL1 CLK2 CNGA1 CNIH2 CNTN5 DPM3 EFNA1 EFNA3 EHD1 ENTREP3
FAM25A GBA1 GLIS3 GPHRA H1-3 H1-4 H1-6 H2AC6 H2AC7 H2AC8 H2BC10 H2BC4 H2BC5 H2BC6 H2BC7 H2BC8 H2BC9 H3C4 H3C6 H3C7 H3C8 H4C3 H4C4 H4C5 H4C6
H4C7 H4C8 HCN3 IL31 KAT5 KCNQ1 KLC2 KLF5 KRTCAP2 LRRC43 MAP4K2 MEN1 MLXIP MTX1 MUC1 NIPAL1 NKAPL NTRK2 OVOL1 PACS1 PARVB PDZK1 PGBD1 PIBF1 PNPLA3
PNPLA5 PYGM RAB1B RASGRP2 RELA RFT1 RFX3 RIN1 RNASEH2C RNF115 SAMM50 SCAMP3 SF1 SFMBT1 SIPA1 SLC28A3 SLC29A2 SLC50A1 SNX32 STIMATE SULT4A1 THBS3 TMEM151A TRIM46 TXK
YIF1A ZKSCAN3 ZKSCAN4 ZSCAN12 ZSCAN26 ZSCAN31 ZSCAN9

Genes annotated directly: confidence 2, TIGA (58):
KRTCAP3, GCKR, SLC2A9, H2BC1, CCDC6, DNAJC30, TBX4, ERP29, H2AC1, HECTD4, TBL2, TMEM116, INHBC, GLUD1, SPATA31H1, BUD23, CCDC63, ACAD10, NAA25, BCL7B, FNDC4, WDR1, R3HDM2, PKD2, NRXN2,
PPM1G, NRBP1, BCAS3, SLC22A12, BAZ1B, MARS1, NUTM2A, SLC17A2, ARHGAP9, CUX2, INHBE, TBX2, SPP1, MYL2, ZNF512, TRAFD1, SLC17A4, MRLN, PPM1K, MLXIPL, PHETA1, MAPKAPK5, STX1A, SLC17A3, VPS37D,
GLI1, SLC16A9, SLC22A11, SLC17A1, SHLD2, ALDH2, IFT172, ABCG2

Identifier: DOID:13189
Synonyms: articular gout; Gouts
Parent terms: is a purine-pyrimidine metabolic disorder; is a arthritis; is a Crystal Arthropathies
